Organism: Sus scrofa
Source: miEAA, miRTarBase mature

microRNAs (1):
ssc-miR-26a

microRNA set: ARL6IP6
